Relations of Homo sapiens IGF2-AS in MSigDB transcription factor motif sets, through Pathway Commons

IGF2-AS has its expression controlled by GATA1; LMO2; MYOD1; PBX1; POU2F1; SOX9; SP1; SRF; TCF3; ZEB1.